Organism: Rattus norvegicus
Source: Rat Genome Database disease ontology annotations
Evidence codes: ISO sequence orthology

Genes annotated directly (57):
- Abcb4 (ATP binding cassette subfamily B member 4): ISO from ClinVar PMID:17726488
- Col3a1 (collagen type III alpha 1 chain): ISO from ClinVar PMID:25741868
- Smarca4 (SWI/SNF related BAF chromatin remodeling complex subunit ATPase 4): ISO from ClinVar PMID:25741868
- Stk11 (serine/threonine kinase 11): ISO from ClinVar PMID:25741868
- Lmna (lamin A/C): ISO from ClinVar PMID:12768443
- Col4a5 (collagen type IV alpha 5 chain): ISO from ClinVar PMID:25741868
- Pgm1 (phosphoglucomutase 1): ISO from ClinVar PMID:19625727
- Gck (glucokinase): ISO from ClinVar PMID:19884385
- Nlrp3 (NLR family, pyrin domain containing 3): ISO from ClinVar PMID:11687797
- Mefv (MEFV innate immunity regulator, pyrin): ISO from ClinVar PMID:10090880
- Cars2 (cysteinyl-tRNA synthetase 2, mitochondrial): ISO from ClinVar PMID:28492532
- Kcnq1 (potassium voltage-gated channel subfamily Q member 1): ISO from ClinVar PMID:10090529
- Mpo (myeloperoxidase): ISO from ClinVar PMID:15108282
- Mybpc3 (myosin binding protein C3): ISO from ClinVar PMID:17394878
- Sdhd (succinate dehydrogenase complex subunit D): ISO from ClinVar PMID:25741868
- Abcc9 (ATP binding cassette subfamily C member 9): ISO from ClinVar PMID:23861362
- Masp2 (MBL associated serine protease 2): ISO from ClinVar PMID:25741868
- Dnah11 (dynein, axonemal, heavy chain 11): ISO from ClinVar PMID:25741868
- Cep152 (centrosomal protein 152): ISO from ClinVar PMID:18414213
- Sos1 (SOS Ras/Rac guanine nucleotide exchange factor 1): ISO from ClinVar PMID:17143285
- Cdk5rap2 (CDK5 regulatory subunit associated protein 2): ISO from ClinVar PMID:27391121
- Nus1 (NUS1 dehydrodolichyl diphosphate synthase subunit): ISO from ClinVar PMID:25741868
- Scn5a (sodium voltage-gated channel alpha subunit 5): ISO from ClinVar PMID:11535573
- Prss12 (serine protease 12): ISO from ClinVar PMID:25741868
- Casq2 (calsequestrin 2): ISO from ClinVar PMID:23861362
- Polg (DNA polymerase gamma, catalytic subunit): ISO from ClinVar PMID:28492532
- Zswim6 (zinc finger, SWIM-type containing 6): ISO from ClinVar PMID:28492532
- Sacs (sacsin molecular chaperone): ISO from ClinVar PMID:19779133
- Spop (speckle type BTB/POZ protein): ISO from ClinVar PMID:25741868
- Fa2h (fatty acid 2-hydroxylase): ISO from ClinVar PMID:25741868
- Ryr2 (ryanodine receptor 2): ISO from ClinVar PMID:11159936
- Pccb (propionyl-CoA carboxylase subunit beta): ISO from ClinVar PMID:28492532
- Dock8 (dedicator of cytokinesis 8): ISO from ClinVar PMID:28492532
- Ano5 (anoctamin 5): ISO from ClinVar PMID:28492532
- Mto1 (mitochondrial tRNA translation optimization 1): ISO from ClinVar PMID:22608499
- Slc2a1 (solute carrier family 2 member 1): ISO from ClinVar PMID:19630075
- Pcnt (pericentrin): ISO from ClinVar PMID:28492532
- Kdm5b (lysine demethylase 5B): ISO from ClinVar PMID:28492532
- Myh7 (myosin heavy chain 7): ISO from ClinVar PMID:15358028
- Col4a1 (collagen type IV alpha 1 chain): ISO from ClinVar PMID:25741868
- Atp7b (ATPase copper transporting beta): ISO from ClinVar PMID:18373411
- Alpl (alkaline phosphatase, biomineralization associated): ISO from ClinVar PMID:10332035
- Cftr (CF transmembrane conductance regulator): ISO from ClinVar PMID:12955726
- Trpv4 (transient receptor potential cation channel, subfamily V, member 4): ISO from ClinVar PMID:15152081
- Il2ra (interleukin 2 receptor subunit alpha): ISO from ClinVar PMID:23261300
- Fancm (FA complementation group M): ISO from ClinVar PMID:28492532
- Actl6a (actin-like 6A): ISO from ClinVar PMID:25741868
- Abcc8 (ATP binding cassette subfamily C member 8): ISO from ClinVar PMID:10204114
- Rit1 (Ras-like without CAAX 1): ISO from ClinVar PMID:23791108
- Col5a1 (collagen type V alpha 1 chain): ISO from ClinVar PMID:25741868
- Prkar1a (protein kinase cAMP-dependent type I regulatory subunit alpha): ISO from ClinVar PMID:11115848
- Col6a1 (collagen type VI alpha 1 chain): ISO from ClinVar PMID:15689448
- Nf1 (neurofibromin 1): ISO from ClinVar PMID:10712197
- Eln (elastin): ISO from ClinVar PMID:28492532
- Mpi (mannose phosphate isomerase): ISO from ClinVar PMID:28492532
- mt-Co1 (cytochrome c oxidase I, mitochondrial): ISO from ClinVar PMID:15647368
- Chat (choline O-acetyltransferase): ISO from ClinVar PMID:28492532

Genes annotated directly: ISO from ClinVar (8):
Chd8, Dhx29, Kcnk3, Kmt5b, Megf10, Plxna1, Slc6a1, Tnxb

Further genes annotated to more specific terms (2):
- Nppb (natriuretic peptide B)
- Ryr1 (ryanodine receptor 1)

Disease: Syncope
A transient loss of consciousness and postural tone caused by diminished blood flow to the brain (i.e., BRAIN ISCHEMIA). Presyncope refers to the sensation of lightheadedness and loss of strength that precedes a syncopal event or accompanies an incomplete syncope. (From Adams et al., Principles of Neurology, 6th ed, pp367-9)
Identifier: DOID:9000727
Synonyms: Cardiogenic Syncope; Carotid Sinus Syncope; Carotid Sinus Syncopes; Convulsive Syncope; Convulsive Syncopes; Deglutitional Syncope
Parent terms: is a Unconsciousness
Child terms with annotated genes: Vasovagal Syncope (4)
